hypervitaminosis a
Homo sapiens, Harmonizome dataset DISEASES Text-mining Gene-Disease Association Evidence Scores

Set type: disease
Association: gene-disease associations from automated text-mining of biomedical literature
Measurement: association by text-mining

Genes (56):
- CYB5R2 (cytochrome b5 reductase 2)
- SDS (serine dehydratase)
- CASS4 (Cas scaffold protein family member 4)
- TTR (transthyretin)
- RPL22 (ribosomal protein L22)
- RARG (retinoic acid receptor gamma)
- MGAM (maltase-glucoamylase)
- IL17C (interleukin 17C)
- CTSS (cathepsin S)
- SET (SET nuclear proto-oncogene)
- RBP4 (retinol binding protein 4)
- ALPP (alkaline phosphatase, placental)
- ALPG (alkaline phosphatase, germ cell)
- ALPL (alkaline phosphatase, biomineralization associated)
- RBP1 (retinol binding protein 1)
- CHMP2A (charged multivesicular body protein 2A)
- SPARC (secreted protein acidic and cysteine rich)
- TDO2 (tryptophan 2,3-dioxygenase)
- RARS1 (arginyl-tRNA synthetase 1)
- PTH (parathyroid hormone)
- POLI (DNA polymerase iota)
- TRPV6 (transient receptor potential cation channel subfamily V member 6)
- GLB1 (galactosidase beta 1)
- MGP (matrix Gla protein)
- BMP2 (bone morphogenetic protein 2)
- CLEC2A (C-type lectin domain family 2 member A)
- SALL4 (spalt like transcription factor 4)
- EFS (embryonal Fyn-associated substrate)
- PPARD (peroxisome proliferator activated receptor delta)
- HAND2 (heart and neural crest derivatives expressed 2)
- MDH2 (malate dehydrogenase 2)
- MDH1 (malate dehydrogenase 1)
- GOT1 (glutamic-oxaloacetic transaminase 1)
- HK1 (hexokinase 1)
- IL11 (interleukin 11)
- SPP1 (secreted phosphoprotein 1)
- CYP26B1 (cytochrome P450 family 26 subfamily B member 1)
- GOT2 (glutamic-oxaloacetic transaminase 2)
- CSN1S1 (casein alpha s1)
- PFKM (phosphofructokinase, muscle)
- LCT (lactase)
- OAT (ornithine aminotransferase)
- SOX9 (SRY-box transcription factor 9)
- GAA (alpha glucosidase)
- TAT (tyrosine aminotransferase)
- IVL (involucrin)
- BGLAP (bone gamma-carboxyglutamate protein)
- BMP4 (bone morphogenetic protein 4)
- CA2 (carbonic anhydrase 2)
- COL1A1 (collagen type I alpha 1 chain)
- PKLR (pyruvate kinase L/R)
- IGF1 (insulin like growth factor 1)
- RARA (retinoic acid receptor alpha)
- RUNX2 (RUNX family transcription factor 2)
- GCK (glucokinase)
- ODC1 (ornithine decarboxylase 1)
